Relations of Saccharomyces cerevisiae POP7 in curated interaction databases, through Pathway Commons

POP7 interacts with CCR4 (BioGRID) [PMID 29158339]; IMD3 (IntAct) [PMID 16429126]; NOC4 (BioGRID) [PMID 29361028]; POP1 (IntAct/BioGRID) [PMID 9620854, 11805826, 11880623, 16429126, 16554755, 17881380]; POP4 (IntAct/BioGRID) [PMID 9620854, 11805826, 11880623, 15637077, 16429126, 16554755 and 2 more]; POP5 (IntAct/BioGRID) [PMID 9620854, 11805826, 16429126, 16554755, 17881380].
POP7 is in a complex with POP1 (IntAct) [PMID 14681455, 17881380, 20086051, 20627997, 22332141, 25205096 and 1 more]; POP4 (IntAct) [PMID 14681455, 17881380, 20086051, 20627997, 22332141, 25205096 and 1 more]; POP5 (IntAct) [PMID 14681455, 17881380, 20086051, 20627997, 22332141, 25205096 and 1 more].